# protein-RNA complex assembly

Organism: Danio rerio
Source: ZFIN single-gene phenotypes, by affected structure or process
Aspect: biological process

The aggregation, arrangement and bonding together of proteins and RNA molecules to form a ribonucleoprotein complex.

Genes whose perturbation gives this phenotype (1):
- birc5b (baculoviral IAP repeat containing 5b): (disrupted) birc5b<p1aiue> ZDB-PUB-130605-11

Further genes annotated to more specific terms (8):
- bud13 (BUD13 homolog)
- coil (coilin p80)
- rbmx2 (RNA binding motif protein X-linked 2)
- pwp2h (PWP2 small subunit processome component)
- sart3 (spliceosome associated factor 3, U4/U6 recycling protein)
- snip1 (Smad nuclear interacting protein)
- nop10 (NOP10 ribonucleoprotein homolog (yeast))
- prpf8 (pre-mRNA processing factor 8)

Identifier: GO:0022618
Synonyms: ribonucleoprotein complex assembly; RNA-protein complex assembly; RNP complex assembly
Parent terms: is a protein-containing complex assembly; is a protein-RNA complex organization; part of ribonucleoprotein complex biogenesis
Child terms with annotated genes: ribosomal small subunit assembly (2); spliceosomal complex assembly (4); spliceosomal snRNP assembly (3); mRNA splice site recognition (3)
